regulation of mRNA stability (GO:0043488)
Caenorhabditis elegans, WormEnrichr library GO Biological Process GeneRIF

Set type: genes linked to the term through PubMed papers that mention both

Genes (49):
dcap-1, tir-1, pup-2, mec-8, nxf-2, osm-12, osm-9, ham-3, efl-1, gld-2, lin-28, xrn-2, prg-1, hbl-1, hsf-1, lin-4, swsn-2.2, pat-10, lid-1, dcs-1, puf-9, hen-1, cdc-25.1, mir-71, gld-4,
smg-9, fer-1, eif-6, nxt-1, dcap-2, apn-1, spr-2, cul-4, ain-2, cebp-1, lin-14, pab-1, smg-8, air-2, fbf-2, ain-1, rhy-1, sel-12, daf-16, gld-1, flcn-1, vhl-1, atgl-1, hif-1
